Structure: 4th ventricle choroid plexus epithelium
Species: Mus musculus
Database: Alliance of Genome Resources curated wild-type expression
Identifier: EMAPA:37038
Parent terms: is a choroid plexus epithelium; part of 4th ventricle choroid plexus
Aspect: anatomical structure

Genes expressed here (9):
- Fgfr3 (fibroblast growth factor receptor 3): (TS20, immunohistochemistry) PMID:12644244; (TS23, immunohistochemistry) PMID:12644244
- Fgfr1 (fibroblast growth factor receptor 1): (TS26, immunohistochemistry) PMID:12644244; (TS20, immunohistochemistry) PMID:12644244
- Chmp1a (charged multivesicular body protein 1A): (TS27, immunohistochemistry) PMID:30044992
- Fgfr2 (fibroblast growth factor receptor 2): (TS20, immunohistochemistry) PMID:12644244; (TS26, immunohistochemistry) PMID:12644244; 1 more
- Slc29a4 (solute carrier family 29 (nucleoside transporters), member 4): (TS28, RNA in situ) PMID:17408864
- Cd2ap (CD2-associated protein): (TS25, immunohistochemistry) PMID:18177421
- Fgfr4 (fibroblast growth factor receptor 4): (TS20, immunohistochemistry) PMID:12644244
- Foxj1 (forkhead box J1): (TS22, RNA in situ) PMID:9096351; (TS20, RNA in situ) PMID:9096351; 1 more
- Myo7a (myosin VIIA): (TS22, RNA in situ) PMID:9278160; (TS24, RNA in situ) PMID:9278160; 2 more
